Organism: Xenopus tropicalis
Source: Alliance of Genome Resources disease annotations
Evidence codes: IEA electronic annotation

Associated genes (8):
- aaas (aladin WD repeat nucleoporin): implicated via orthology, IEA based on AAAS (Hsa)
- bud13 (BUD13 homolog): implicated via orthology, IEA based on BUD13 (Hsa)
- lmna (lamin A/C): implicated via orthology, IEA based on Lmna (Mmu)
- mhc2-daa (major histocompatibility complex, class II, DA alpha): implicated via orthology, IEA based on HLA-DQA1 (Hsa)
- mhc2-dab (major histocompatibility complex, class II, DA beta): implicated via orthology, IEA based on HLA-DQB1 (Hsa)
- nos1 (nitric oxide synthase 1): implicated via orthology, IEA based on Nos1 (Mmu)
- spry2 (sprouty RTK signaling antagonist 2): implicated via orthology, IEA based on Spry2 (Mmu)
- vipr1 (vasoactive intestinal peptide receptor 1): implicated via orthology, IEA based on VIPR1 (Hsa)

Further genes annotated to more specific terms (2):
gmppa ndc1

Disease: achalasia
An esophageal disease that is characterized by an inability of the esophagus to move food toward the stomach resulting from the lower esophogeal sphincter not fully relaxing during swallowing.
Identifier: DOID:9164
Synonyms: achalasia of cardia; achalasia of esophagus; achalasias; cardiospasm; cardiospasms; esophageal achalasia
Parent terms: is a dyskinesia of esophagus
Child terms with annotated genes: triple-A syndrome (1); neurodevelopmental disorder with achalasia, polyneuropathy, and alacrima (1); Familial Esophageal Achalasia (1)
